Endocrine cells, Pancreas
Mus musculus, singleCellBase

Subtypes: Beta/endocrine cell; Endocrine precursors; Endocrine progenitors; Late-stage endocrine precursor cells
Papers: Role of nutrient-driven O-GlcNAc-post-translational modification in pancreatic exocrine and endocrine islet development | Lineage dynamics of murine pancreatic development at single-cell resolution | Comprehensive single cell mRNA profiling reveals a detailed roadmap for pancreatic endocrinogenesis | TrxG Complex Catalytic and Non-catalytic Activity Play Distinct Roles in Pancreas Progenitor Specification and Differentiation | Defining multistep cell fate decision pathways during pancreatic development at single-cell resolution
Tissue: Pancreas

Markers, PMID 32165492 (1):
- Ins2 (insulin II)

Markers, PMID 30254276 (1):
Chga

Markers, PMID 31160421 (3):
Chgb, Pyy, Rbp4

Markers, PMID 31412250 (14):
- Cdh1 (cadherin 1)
- Cpa1 (carboxypeptidase A1, pancreatic)
- Ctrb1 (chymotrypsinogen B1)
- Gcg (glucagon)
- Ins2 (insulin II)
- Myc (Myc proto-oncogene, bHLH transcription factor)
- Neurod1 (neurogenic differentiation 1)
- Neurog3 (neurogenin 3)
- Nr5a2 (nuclear receptor subfamily 5, group A, member 2)
- Pdx1 (pancreatic and duodenal homeobox 1)
- Pnliprp1 (pancreatic lipase related protein 1)
- Ptf1a (pancreas specific transcription factor, 1a)
- Sox9 (SRY (sex determining region Y)-box 9)
- Sst (somatostatin)

Markers, PMID 32165492 (1):
- Ggct (gamma-glutamyl cyclotransferase)

Markers, PMID 32165492 (3):
- Arx (aristaless related homeobox)
- Neurod1 (neurogenic differentiation 1)
- Pax6 (paired box 6)

Markers, PMID 30737258 (1):
- Neurog3 (neurogenin 3)

Markers, PMID 30540962 (5):
- Neurog3 (neurogenin 3)
- Mdk (midkine)
- Sox4 (SRY (sex determining region Y)-box 4)
- Gadd45a (growth arrest and DNA-damage-inducible 45 alpha)
- Pax4 (paired box 4)

Markers, PMID 31412250 (14):
Pnliprp1 Sst Pdx1 Ctrb1 Myc Cdh1 Ins2 Nr5a2 Neurod1 Neurog3 Cpa1 Ptf1a Gcg Sox9

Markers, PMID 30737258 (2):
Neurod1 Pax6
